Organism: Macaca mulatta
Source: Gene Ontology annotations
Aspect: biological process
Evidence codes: IEA electronic annotation

Genes annotated directly (2):
- DGCR8 (DGCR8 microprocessor complex subunit): involved in, IEA
- TRUB1 (TruB pseudouridine synthase family member 1): involved in, IEA

GO term: positive regulation of pre-miRNA processing
Any process that activates or increases the frequency, rate or extent of pre-microRNA processing.
Identifier: GO:2000633
Synonyms: positive regulation of miRNA maturation; positive regulation of pre-microRNA processing
Parent terms: is a positive regulation of miRNA processing; is a regulation of pre-miRNA processing
Regulates: positively regulates pre-miRNA processing
